Organism: Homo sapiens
Source: Harmonizome dataset DisGeNET Gene-Phenotype Associations
Set type: phenotype
Association: gene-phenotype associations curated from genetic association studies
Measurement: genetic association by data aggregation from genome-wide association and other genetic association studies

Genes (11):
PROM1 TG KLK3 CD274 CTNNB1 TP53 NES IL2 ITGB3 CSF2 TFPI2

Gene list: Residual Cancer
Link: https://www.disgenet.org/browser/0/1/0/C0242594
